# neuron apoptotic process

Organism: Sus scrofa
Source: Gene Ontology annotations
Aspect: biological process
Evidence codes: IBA biological aspect of ancestor; IEA electronic annotation; ISS sequence or structural similarity

Any apoptotic process in a neuron, the basic cellular unit of nervous tissue. Each neuron consists of a body, an axon, and dendrites. Their purpose is to receive, conduct, and transmit impulses in the nervous system.

Genes annotated directly (6):
- FAM162A (family with sequence similarity 162 member A): involved in, IBA; IEA
- DIABLO (diablo IAP-binding mitochondrial protein): involved in, IBA
- MAP3K5 (mitogen-activated protein kinase kinase kinase 5): involved in, IBA; IEA
- LONRF2 (LON peptidase N-terminal domain and ring finger 2): involved in, IBA
- LMTK1 (lemur tail kinase 1): involved in, IBA
- GAPDH (glyceraldehyde-3-phosphate dehydrogenase): involved in, ISS

Genes annotated directly: involved in, IEA (8):
ATN1 VPS54 ERBB3 TRPC5 NPR2 SLC1A1 NAE1 NGFR

Further genes annotated to more specific terms (4):
ATF2 DAXX FAS NR3C1

Identifier: GO:0051402
Synonyms: apoptosis of neuronal cells; apoptosis of neurons; neuron programmed cell death by apoptosis; neuronal cell apoptosis; neuronal cell programmed cell death by apoptosis; programmed cell death of neuronal cells by apoptosis
Parent terms: is a apoptotic process
Child terms with annotated genes: neuron intrinsic apoptotic signaling pathway in response to oxidative stress (2); motor neuron apoptotic process (4)
